# TMCC1P1

Organism: Homo sapiens
Source: miEAA, NPInter mature

microRNAs (2):
- hsa-miR-205-5p
- hsa-miR-532-3p
